Organism: Homo sapiens
Source: miEAA, miRPathDB Reactome mature

microRNAs (27):
hsa-miR-378f hsa-miR-378e hsa-miR-378i hsa-miR-29a-3p hsa-miR-125a-5p hsa-miR-365a-3p hsa-miR-422a hsa-miR-1268b hsa-miR-126-3p hsa-miR-378b hsa-miR-1268a hsa-miR-376c-3p hsa-miR-135a-5p hsa-miR-378c hsa-miR-378h hsa-miR-200c-3p hsa-miR-378d hsa-miR-4638-3p hsa-miR-100-5p hsa-miR-378a-3p hsa-miR-105-5p hsa-miR-138-5p hsa-miR-206 hsa-miR-654-3p hsa-miR-429
hsa-miR-29b-3p hsa-miR-200b-3p

microRNA set: Integrin alphaIIb beta3 signaling
